Organism: Rattus norvegicus
Source: Reactome, Enrichment Map gene sets
Note: members projected from human orthologs

Genes (108):
Ahctf1, Anapc1, Anapc10, Anapc15, Anapc16, Anapc2, Anapc4, Anapc5, Anapc7, Aurkb, B9d2, Birc5, Bub1, Bub1b, Cdc16, Cdc20, Cdc23, Cdc26, Cdc27, Cdca8, Cenpa, Cenpc, Cenpe, Cenpf, Cenph,
Cenpi, Cenpk, Cenpl, Cenpm, Cenpn, Cenpo, Cenpp, Cenpq, Cenpt, Cenpu, Ckap5, Clasp1, Clasp2, Clip1, Dsn1, Dync1h1, Dync1i1, Dync1i2, Dync1li1, Dync1li2, Dynll1, Dynll2, Ercc6l, Incenp, Itgb3bp,
Kif18a, Kif2a, Kif2b, Kif2c, Knl1, Kntc1, Mad1l1, Mad2l1, Mapre1, Mis12, Ndc80, Nde1, Ndel1, Nsl1, Nudc, Nuf2, Nup107, Nup133, Nup160, Nup37, Nup43, Nup85, Nup98, Pafah1b1, Plk1,
Pmf1, Ppp1cc, Ppp2ca, Ppp2cb, Ppp2r1a, Ppp2r1b, Ppp2r5a, Ppp2r5b, Ppp2r5c, Ppp2r5d, Ppp2r5e, Ranbp2, Rangap1, Rcc2, Rps27, Sec13, Sgo1, Sgo2, Ska1, Ska2, Ska2l1, Spc24, Spc25, Spdl1, Taok1,
Ube2c, Ube2d1, Ube2e1, Ube2s, Xpo1, Zw10, Zwilch, Zwint

Pathway: Mitotic Spindle Checkpoint
Identifier: R-RNO-69618.1
